Organism: Homo sapiens
Source: Harmonizome dataset GO Biological Process Annotations
Set type: biological process
Association: gene-biological process associations from curated gene annotations
Measurement: association by literature curation

Genes (2):
PTPRN, SNX19

Set: dense core granule maturation
Steps required to transform a dense core granule generated at the trans-Golgi network into a fully formed and transmissible dense core granule. Dense core granule maturation proceeds through clathrin-mediated membrane remodeling events and is essential for efficient processing of cargo within dense core granules as well as for removing factors that might otherwise interfere with dense core granule trafficking and exocytosis. (Gene Ontology, GO_1990502)
Link: http://amigo.geneontology.org/amigo/term/GO:1990502
